PMC3702285-cddis2013211x6.pdf-36-ZNF667 ZNF667
Homo sapiens, Enrichr library Rummagene transcription factors

Study: PMC3702285
Set type: gene sets mined from supplementary tables of open-access papers
Resource: https://rummagene.com/

Genes (35):
PMF1-BGLAP BBX SLC71A1 NSUN6 PMF1 DICER1 CERT1 LIN7C DRC9 CEP97 DAPK1 TTC33 ZHX1 ANKRD12 KCNAB1 KCND2 AP5M1 EIF4EBP2 XRN1 RASA1 GOLT1B IVNS1ABP EXOC6B OSBPL1A ZDHHC2
CPD TASOR FZD6 DCP2 PDE1A CARNMT1 TXNDC9 ANXA3 ATP9A VGLL3
